Organism: Schizosaccharomyces pombe
Source: Gene Ontology annotations
Aspect: biological process
Evidence codes: IBA biological aspect of ancestor

Genes annotated directly (3):
- tif301: involved in, IBA
- tma22: involved in, IBA
- tma20 (RNA-binding protein Tma20): involved in, IBA

GO term: translation reinitiation
A gene-specific translational control mechanism where the small ribosomal subunit remains attached to the mRNA following termination of translation, then resumes scanning on the same mRNA molecule and initiates again at a downstream start site. Reinitiation depends on de novo recruitment of the ternary complex that is required to recognize the next AUG codon.
Identifier: GO:0002188
Parent terms: is a cytoplasmic translational initiation
